# oxidoreductase activity, acting on the CH-OH group of donors, NAD or NADP as acceptor

Organism: Arabidopsis thaliana
Source: Gene Ontology annotations
Aspect: molecular function
Evidence codes: IBA biological aspect of ancestor; IDA direct assay; IEA electronic annotation

Catalysis of an oxidation-reduction (redox) reaction in which a CH-OH group acts as a hydrogen or electron donor and reduces NAD+ or NADP.

Genes annotated directly (1):
- AT1G10310 (NAD(P)-binding Rossmann-fold superfamily protein): enables, IDA PMID:17550420; IBA

Genes annotated directly: enables, IEA (76):
- MFP2 (multifunctional protein 2)
- AT2G21250 (NAD(P)-linked oxidoreductase superfamily protein)
- AT5G14590 (Isocitrate/isopropylmalate dehydrogenase family protein)
- AT3G15290 (3-hydroxyacyl-CoA dehydrogenase family protein)
- CAD5 (cinnamyl alcohol dehydrogenase 5)
- ELI3-1 (cinnamyl alcohol dehydrogenase 7)
- AT5G62420 (NAD(P)-linked oxidoreductase superfamily protein)
- AN (NAD(P)-binding Rossmann-fold superfamily protein)
- SDR2 (NAD(P)-binding Rossmann-fold superfamily protein)
- ICDH (isocitrate dehydrogenase)
- CAD2 (cinnamyl alcohol dehydrogenase homolog 2)
- GLY1 (NAD-dependent glycerol-3-phosphate dehydrogenase family protein)
- IMD1 (isopropylmalate dehydrogenase 1)
- mMDH2 (Lactate/malate dehydrogenase family protein)
- HPR3 (D-isomer specific 2-hydroxyacid dehydrogenase family protein)
- UDG4 (UDP-glucose 6-dehydrogenase family protein)
- AT5G51030 (NAD(P)-binding Rossmann-fold superfamily protein)
- GPDHC1 (6-phosphogluconate dehydrogenase family protein)
- MDH (malate dehydrogenase)
- c-NAD-MDH1 (Lactate/malate dehydrogenase family protein)
- KCR1 (beta-ketoacyl reductase 1)
- AT4G17260 (Lactate/malate dehydrogenase family protein)
- AT5G58330 (lactate/malate dehydrogenase family protein)
- AT5G51970 (GroES-like zinc-binding alcohol dehydrogenase family protein)
- AT3G02360 (6-phosphogluconate dehydrogenase family protein)
- AT3G53910 (malate dehydrogenase-like protein)
- AT2G21260 (NAD(P)-linked oxidoreductase superfamily protein)
- IDH-V (isocitrate dehydrogenase V)
- AT5G28310 (NAD(P)-binding Rossmann-fold superfamily protein)
- PMDH2 (peroxisomal NAD-malate dehydrogenase 2)
- AT3G01010 (UDP-glucose/GDP-mannose dehydrogenase family protein)
- UGD3 (UDP-glucose 6-dehydrogenase family protein)
- CAD3 (cinnamyl alcohol dehydrogenase homolog 3)
- NADP-ME2 (NADP-malic enzyme 2)
- AT1G72190 (D-isomer specific 2-hydroxyacid dehydrogenase family protein)
- AT5G61830 (NAD(P)-binding Rossmann-fold superfamily protein)
- AT1G59960 (NAD(P)-linked oxidoreductase superfamily protein)
- CAD6 (cinnamyl alcohol dehydrogenase 6)
- mMDH1 (Lactate/malate dehydrogenase family protein)
- GLYR2 (glyoxylate reductase 2)
- NADP-ME4 (NADP-malic enzyme 4)
- FDH (formate dehydrogenase)
- HDH (histidinol dehydrogenase)
- AT5G41670 (6-phosphogluconate dehydrogenase family protein)
- IMD2 (isopropylmalate dehydrogenase 2)
- ABA2 (NAD(P)-binding Rossmann-fold superfamily protein)
- GLYR1 (glyoxylate reductase 1)
- HMG2 (3-hydroxy-3-methylglutaryl-CoA reductase 2)
- AT3G19480 (D-3-phosphoglycerate dehydrogenase)
- AIM1 (Enoyl-CoA hydratase/isomerase family)
- HPR (hydroxypyruvate reductase)
- NADP-ME3 (NADP-malic enzyme 3)
- AT3G07690 (6-phosphogluconate dehydrogenase family protein)
- IMD3 (isopropylmalate dehydrogenase 3)
- NAD-ME1 (NAD-dependent malic enzyme 1)
- PGDH (D-3-phosphoglycerate dehydrogenase)
- HMG1 (hydroxy methylglutaryl CoA reductase 1)
- SDR1 (NAD(P)-binding Rossmann-fold superfamily protein)
- GPDHp (NAD-dependent glycerol-3-phosphate dehydrogenase family protein)
- AT1G79870 (D-isomer specific 2-hydroxyacid dehydrogenase family protein)
- ATCAD4 (GroES-like zinc-binding alcohol dehydrogenase family protein)
- NADP-ME1 (NADP-malic enzyme 1)
- AT1G64190 (6-phosphogluconate dehydrogenase family protein)
- IDH-VI (isocitrate dehydrogenase VI)
- CAD9 (cinnamyl alcohol dehydrogenase 9)
- cICDH (cytosolic NADP+-dependent isocitrate dehydrogenase)
- AT1G59950 (NAD(P)-linked oxidoreductase superfamily protein)
- PMDH1 (peroxisomal NAD-malate dehydrogenase 1)
- ELI3-2 (cinnamyl alcohol dehydrogenase 8)
- NAD-ME2 (NAD-dependent malic enzyme 2)
- c-NAD-MDH2 (Lactate/malate dehydrogenase family protein)
- UGD2 (UDP-glucose 6-dehydrogenase family protein)
- c-NAD-MDH3 (Lactate/malate dehydrogenase family protein)
- AT2G45630 (D-isomer specific 2-hydroxyacid dehydrogenase family protein)
- EDA9 (D-3-phosphoglycerate dehydrogenase)
- UGD1 (UDP-glucose dehydrogenase 1)

Genes annotated directly: enables, IBA (19):
- AT1G09480 (NAD(P)-binding Rossmann-fold superfamily protein)
- AT1G09490 (NAD(P)-binding Rossmann-fold superfamily protein)
- AT1G09500 (NAD(P)-binding Rossmann-fold superfamily protein)
- AT1G24360 (NAD(P)-binding Rossmann-fold superfamily protein)
- AT1G25460 (NAD(P)-binding Rossmann-fold superfamily protein)
- AT1G66800 (NAD(P)-binding Rossmann-fold superfamily protein)
- AT1G76470 (NAD(P)-binding Rossmann-fold superfamily protein)
- AT2G02400 (NAD(P)-binding Rossmann-fold superfamily protein)
- AT2G23910 (NAD(P)-binding Rossmann-fold superfamily protein)
- AT4G30470 (NAD(P)-binding Rossmann-fold superfamily protein)
- AT5G58490 (NAD(P)-binding Rossmann-fold superfamily protein)
- BAN (NAD(P)-binding Rossmann-fold superfamily protein)
- BEN1 (NAD(P)-binding Rossmann-fold superfamily protein)
- CCR1
- CCR2
- CRL1 (NAD(P)-binding Rossmann-fold superfamily protein)
- CRL2 (NAD(P)-binding Rossmann-fold superfamily protein)
- DRL1
- TKPR2 (NAD(P)-binding Rossmann-fold superfamily protein)

Genes annotated directly: enables, IEA; IBA (6):
3BETAHSD/D1, 3BETAHSD/D2, AT2G33630, AT2G43420, AT5G14700, CAD1

Further genes annotated to more specific terms (75):
- ADH1 (alcohol dehydrogenase 1)
- AK-HSDH I (aspartate kinase-homoserine dehydrogenase i)
- AK-HSDH II (aspartate kinase-homoserine dehydrogenase ii)
- AKR4C10 (NAD(P)-linked oxidoreductase superfamily protein)
- AKR4C11 (NAD(P)-linked oxidoreductase superfamily protein)
- AKR4C8 (NAD(P)-linked oxidoreductase superfamily protein)
- AT1G01500 (Erythronate-4-phosphate dehydrogenase family protein)
- AT1G01800 (NAD(P)-binding Rossmann-fold superfamily protein)
- AT1G06690 (NAD(P)-linked oxidoreductase superfamily protein)
- AT1G09510 (NAD(P)-binding Rossmann-fold superfamily protein)
- AT1G10810 (NAD(P)-linked oxidoreductase superfamily protein)
- AT1G16350 (Aldolase-type TIM barrel family protein)
- AT1G22430 (GroES-like zinc-binding dehydrogenase family protein)
- AT1G22440 (Zinc-binding alcohol dehydrogenase family protein)
- AT1G30760 (FAD-binding Berberine family protein)
- AT1G32780 (GroES-like zinc-binding dehydrogenase family protein)
- AT1G51410 (NAD(P)-binding Rossmann-fold superfamily protein)
- AT1G54870 (NAD(P)-binding Rossmann-fold superfamily protein)
- AT1G60680 (NAD(P)-linked oxidoreductase superfamily protein)
- AT1G60690 (NAD(P)-linked oxidoreductase superfamily protein)
- AT1G60730 (NAD(P)-linked oxidoreductase superfamily protein)
- AT1G60750 (NAD(P)-linked oxidoreductase superfamily protein)
- AT1G64710 (GroES-like zinc-binding alcohol dehydrogenase family protein)
- AT1G71170 (6-phosphogluconate dehydrogenase family protein)
- AT1G71180 (6-phosphogluconate dehydrogenase family protein)
- AT1G75180 (Erythronate-4-phosphate dehydrogenase family protein)
- AT1G79470 (Aldolase-type TIM barrel family protein)
- AT1G80555 (Isocitrate/isopropylmalate dehydrogenase family protein)
- AT3G04000 (NAD(P)-binding Rossmann-fold superfamily protein)
- AT3G58610 (ketol-acid reductoisomerase)
- AT4G20930 (6-phosphogluconate dehydrogenase family protein)
- AT4G22110 (GroES-like zinc-binding dehydrogenase family protein)
- AT4G29120 (6-phosphogluconate dehydrogenase family protein)
- AT4G33670 (NAD(P)-linked oxidoreductase superfamily protein)
- AT5G01670 (NAD(P)-linked oxidoreductase superfamily protein)
- AT5G06580 (FAD-linked oxidases family protein)
- AT5G19440 (NAD(P)-binding Rossmann-fold superfamily protein)
- AT5G21060 (Glyceraldehyde-3-phosphate dehydrogenase-like family protein)
- AT5G24760 (GroES-like zinc-binding dehydrogenase family protein)
- AT5G34780 (thiamine diphosphate-binding fold (THDP-binding) superfamily protein)
- AT5G42250 (Zinc-binding alcohol dehydrogenase family protein)
- AT5G44380 (FAD-binding Berberine family protein)
- AT5G44390 (FAD-binding Berberine family protein)
- AT5G44400 (FAD-binding Berberine family protein)
- ATB2 (NAD(P)-linked oxidoreductase superfamily protein)
- ChlAKR (NAD(P)-linked oxidoreductase superfamily protein)
- CYP76C4 (cytochrome P450, family 76, subfamily C, polypeptide 4)
- DFR (dihydroflavonol 4-reductase)
- DXR (1-deoxy-D-xylulose 5-phosphate reductoisomerase)
- ECH2 (enoyl-CoA hydratase 2)
- FLDH (NAD(P)-binding Rossmann-fold superfamily protein)
- G6PD1 (glucose-6-phosphate dehydrogenase 1)
- G6PD2 (glucose-6-phosphate dehydrogenase 2)
- G6PD3 (glucose-6-phosphate dehydrogenase 3)
- G6PD5 (glucose-6-phosphate dehydrogenase 5)
- G6PD6 (glucose-6-phosphate dehydrogenase 6)
- GER1
- GER2
- HOT5 (GroES-like zinc-binding dehydrogenase family protein)
- HSD1 (hydroxysteroid dehydrogenase 1)
- IDH-III (isocitrate dehydrogenase III)
- IDH-IV (isocitrate dehydrogenase IV)
- IDH1 (isocitrate dehydrogenase 1)
- IDH2 (isocitrate dehydrogenase subunit 2)
- MEE23 (FAD-binding Berberine family protein)
- MEE32 (dehydroquinate dehydratase, putative / shikimate dehydrogenase)
- MUM4 (NAD-dependent epimerase/dehydratase family protein)
- NOL (NYC1-like protein)
- NRS/ER (nucleotide-rhamnose synthase/epimerase-reductase)
- NYC1 (NAD(P)-binding Rossmann-fold superfamily protein)
- PHS1
- PLR1 (NAD(P)-linked oxidoreductase superfamily protein)
- SAG13 (senescence-associated gene 13)
- TSC10A (NAD(P)-binding Rossmann-fold superfamily protein)
- TSC10B (NAD(P)-binding Rossmann-fold superfamily protein)

Identifier: GO:0016616
Parent terms: is a oxidoreductase activity, acting on CH-OH group of donors
Child terms with annotated genes: (3S)-3-hydroxyacyl-CoA dehydrogenase (NAD+) activity (2); 3-hydroxybutyrate dehydrogenase activity (1); 3-isopropylmalate dehydrogenase activity (4); IMP dehydrogenase activity (2); UDP-glucose 6-dehydrogenase activity (5); 3-oxoacyl-[acyl-carrier-protein] reductase (NADPH) activity (1); glucose-6-phosphate dehydrogenase activity (5); histidinol dehydrogenase activity (1); homoserine dehydrogenase activity (3); hydroxymethylglutaryl-CoA reductase (NADPH) activity (2); isocitrate dehydrogenase [NAD(P)+] activity (9); ketol-acid reductoisomerase activity (1); malate dehydrogenase (decarboxylating) (NAD+) activity (2); malate dehydrogenase (decarboxylating) (NADP+) activity (4); phosphogluconate dehydrogenase (decarboxylating) activity (3); phosphoglycerate dehydrogenase activity (6); shikimate 3-dehydrogenase (NADP+) activity (1); phosphogluconate 2-dehydrogenase activity (2); 3-hydroxyisobutyrate dehydrogenase activity (4); 2-dehydropantoate 2-reductase activity (1); 5-amino-6-(5-phosphoribosylamino)uracil reductase activity (1); dTDP-4-dehydrorhamnose reductase activity (1); sorbitol-6-phosphate 2-dehydrogenase activity (1); L-galactose dehydrogenase activity (1); UDP-4-keto-rhamnose-4-keto-reductase activity (2); hydroxypyruvate reductase [NAD(P)H] activity (5); acetoacetyl-CoA reductase activity (1); alcohol dehydrogenase [NAD(P)+] activity (43); L-malate dehydrogenase (NAD+) activity (9); 1-deoxy-D-xylulose-5-phosphate reductoisomerase activity (1); steroid dehydrogenase activity, acting on the CH-OH group of donors, NAD or NADP as acceptor (4); chlorophyll(ide) b reductase activity (2); cinnamyl-alcohol dehydrogenase activity (14); dihydroflavanol 4-reductase activity (1); D-xylulose reductase activity (1); L-malate dehydrogenase (NADP+) activity (1); (+)-neomenthol dehydrogenase activity (1); (-)-menthol dehydrogenase activity (1); 3-dehydrosphinganine reductase activity (2); aldose-6-phosphate reductase (NADPH) activity (2); allyl-alcohol dehydrogenase activity (1); aryl-alcohol dehydrogenase (NADP+) activity (1); farnesol dehydrogenase activity (1); flavanone 4-reductase activity (1); glycerol-3-phosphate dehydrogenase [NAD(P)+] activity (4); ribitol 2-dehydrogenase (NAD+) activity (1); coniferyl-alcohol dehydrogenase activity (11); GDP-L-fucose synthase activity (2); S-(hydroxymethyl)glutathione dehydrogenase [NAD(P)+] activity (9); S-nitrosoglutathione reductase (NADH) activity (1); 8-hydroxygeraniol dehydrogenase activity (1); L-2-hydroxycarboxylate dehydrogenase (NAD+) activity (1); glyoxylate reductase activity (7); (3R)-3-hydroxyacyl-CoA dehydrogenase (NAD+) activity (1); (2R)-2-hydroxyacid dehydrogenase (NAD+) activity (2); very-long-chain 3-oxoacyl-CoA reductase activity (1); methylglyoxal reductase (NADPH) (acetol producing) activity (4)
